Cell type: Cancer stem cell, Peripheral blood, Leukemia
Species: Homo sapiens
Database: CellMarker 2.0
Papers: IL1RAP as a surface marker for leukemia stem cells is related to clinical phase of chronic myeloid leukemia patients. International journal of clinical and experimental medicine 2015 (PMID 25663975) | Single-cell multiomic analysis identifies regulatory programs in mixed-phenotype acute leukemia. Nature biotechnology 2019 (PMID 31792411)
Tissue: Peripheral blood
Condition: Leukemia

Marker genes (1):
- IL1RAP (interleukin 1 receptor accessory protein): experiment (PMID 25663975, 31792411)
